deoxynucleoside phosphate kinase activity, ATP as phosphate donor
Sus scrofa, Gene Ontology annotations

Catalysis of the reaction: a 2'-deoxyribonucleoside 5'-phosphate + ATP = a 2'-deoxyribonucleoside 5'-diphosphate + ADP.

Identifier: GO:0047507
Parent terms: is a phosphotransferase activity, phosphate group as acceptor; is a nucleobase-containing compound kinase activity
Child terms with annotated genes: dTMP kinase activity (1); dCMP kinase activity (3); dAMP kinase activity (1)
Aspect: molecular function
Evidence codes: IBA biological aspect of ancestor

Genes annotated directly (1):
- CMPK2 (cytidine/uridine monophosphate kinase 2): enables, IBA

Further genes annotated to more specific terms (5):
AK1 AK7 AK8 CMPK1 DTYMK
